Organism: Saccharomyces cerevisiae S288C
Source: Gene Ontology annotations
Aspect: biological process
Evidence codes: IEA electronic annotation; IMP mutant phenotype; TAS traceable author statement

Genes annotated directly (16):
- HXT10 (hexose transporter HXT10): involved in, IMP PMID:10618490
- HXT11 (hexose transporter HXT11): involved in, IMP PMID:10618490
- HXT13 (hexose transporter HXT13): involved in, IMP PMID:10618490
- HXT14 (Hxt14p): involved in, IMP PMID:10618490
- HXT15 (hexose transporter HXT15): involved in, IMP PMID:10618490
- HXT16 (hexose transporter HXT16): involved in, IMP PMID:10618490
- HXT17 (hexose transporter HXT17): involved in, IMP PMID:10618490
- HXT3 (hexose transporter HXT3): involved in, TAS PMID:10618490
- HXT4 (hexose transporter HXT4): involved in, TAS PMID:10618490
- HXT5 (hexose transporter HXT5): involved in, IMP PMID:10618490
- HXT6 (hexose transporter HXT6): involved in, TAS PMID:10618490
- HXT7 (hexose transporter HXT7): involved in, TAS PMID:10618490
- HXT8 (hexose transporter HXT8): involved in, IMP PMID:10618490
- HXT9 (hexose transporter HXT9): involved in, IMP PMID:10618490
- VPS73 (putative sugar transporter): involved in, IEA
- VVS1 (Vvs1p): involved in, IEA

Further genes annotated to more specific terms (8):
- MTH1 (Mth1p)
- HXT2 (hexose transporter HXT2)
- HXK1 (hexokinase 1)
- GLK1 (glucokinase)
- SNF3 (glucose sensor)
- GAL2 (galactose permease GAL2)
- HXT1 (hexose transporter HXT1)
- HXK2 (hexokinase 2)

GO term: hexose transmembrane transport
The process in which hexose is transported across a membrane. Hexoses are aldoses with a chain of six carbon atoms in the molecule.
Identifier: GO:0008645
Parent terms: is a monosaccharide transmembrane transport
Child terms with annotated genes: fructose transmembrane transport (18); galactose transmembrane transport (6); mannose transmembrane transport (16); hexose import across plasma membrane (3); D-glucose transmembrane transport (10)
